Organism: Homo sapiens
Source: Harmonizome dataset DisGeNET Gene-Phenotype Associations
Set type: phenotype
Association: gene-phenotype associations curated from genetic association studies
Measurement: genetic association by data aggregation from genome-wide association and other genetic association studies

Genes (20):
CLIC2 ABCC8 SLC25A19 STAT3 PIGL PLAA GCK LZTR1 ZFP57 CAPN3 PLAGL1 PDX1 DPM2 LIFR ECE1 KCNJ11 INS PTCH1 HOXD13 H3-3A

Set: Contracture
Prolonged shortening of the muscle or other soft tissue around a joint, preventing movement of the joint. (Experimental Factor Ontology, EFO_0003899)
Link: https://www.disgenet.org/browser/0/1/0/C1859523
